Dinoflagellate cingulum
Homo sapiens, Enrichr library Jensen COMPARTMENTS

Set type: proteins located in a subcellular compartment
Resource: http://compartments.jensenlab.org/

Genes (219):
ACHE, ACSL4, ACTA1, AK9, ALG13, ALG14, ALX1, ALX4, ANO10, ANO3, ANO5, ASPSCR1, B3GAT1, B3GNT1, BAG3, BCHE, BCS1L, BMP4, C9orf72, CA3, CAPN3, CAV3, CD34, CDC123, CHD7,
CHKB, CHRNA1, CHRNB1, CHRND, CHRNE, CHRNG, CKB, CKM, CKMT1A, CKMT1B, CKMT2, CNBP, COL10A1, COL6A1, COLQ, CPT2, CREB3L1, CREB3L2, CRP, CRPPA, CTDP1, CYTH4, DAG1, DEFA1, DEFA1B,
DEFA3, DES, DMBX1, DMD, DMPK, DNAJB6, DOK7, DPAGT1, DUX4, DUX4L5, DYSF, EMD, EMX2, ENO3, ETFDH, EWSR1, EXT1, EYA1, FAM120A, FBLN5, FBN1, FGF10, FGF17, FKBP14, FKRP,
FKTN, FLNC, FLRT3, FRG1, FUS, GAA, GALNT3, GANC, GBE1, GCM1, GFPT1, GLI3, GMPPA, GMPPB, GNE, GYG1, HAND2, HFM1, HNRNPDL, HOXB5, HOXB6, HOXC11, HOXC6, HOXC9, HOXD11,
HOXD12, HOXD13, HSPA12A, HSPG2, IL17RD, IL22RA1, ITGA7, ITGB1BP2, KANTR, KCNH4, KIAA0753, KRT74, KTN1, LAMA2, LAPTM4A, LARGE2, LDB3, LIMS2, LMNA, LRP4, LRP5, MEX3D, MGAT4C, MMD, MORC2,
MSTN, MTAP, MTFMT, MTM1, MUSK, MYH7, MYH8, MYOF, MYOT, MYOZ1, NDFIP1, NEB, NEURL2, NKX3-2, NOTCH1, NR4A3, PABPN1, PACERR, PANK1, PAPPA2, PARPBP, PARVB, PAX1, PAX9, PBX1,
PBX3, PDXP, PDZD8, PHLDA2, PIK3C2A, PIN1, PITX1, PLAG1, PMP22, POMGNT1, POMK, POMT1, POMT2, PPL, PRKAG2, PRRX1, PTH, PYURF, RAPSN, RCBTB1, RCN1, RXYLT1, RYR1, SCNN1G, SELENON,
SEMA4B, SF3B4, SGCA, SGCB, SGCD, SGCE, SGCG, SGCZ, SHH, SLC39A2, SMG9, SMN1, SMN2, SMUG1, SRCIN1, SSPN, SULF1, TAF15, TARDBP, TBPL1, TBX1, TBX15, TBX3, TBX5, TCAP,
TNPO3, TOPORS, TPM2, TPM3, TRAPPC11, TRIM11, TRIM32, TRIM72, TRPC4AP, TTN, TWIST1, UTRN, UXS1, VAULT, VCP, YARS1, YIPF2, ZNF444, ZP2
